carnosine N-methyltransferase activity
Rattus norvegicus, Gene Ontology annotations

Catalysis of the reaction: S-adenosyl-L-methionine + carnosine = S-adenosyl-L-homocysteine + anserine + H+.

Identifier: GO:0030735
Parent terms: is a S-adenosylmethionine-dependent methyltransferase activity
Aspect: molecular function
Evidence codes: IEA electronic annotation; ISO sequence orthology

Genes annotated directly (1):
- Carnmt1 (carnosine N-methyltransferase 1): enables, IEA; ISO
